Compounds and their targets, Probes & Drugs
Organism: Homo sapiens
Each line gives the genes, then the name.

CCNK (cellular pActivity 7.11); CDK12 (cellular pActivity 7.11) -> DS24
CCNK (cellular pActivity 7.22); CDK12 (cellular pActivity 7.22) -> DS08
CCNK (cellular pActivity 7.24); CDK12 (cellular pActivity 7.24) -> DS11
CCNK (cellular pActivity 7.34); CDK12 (cellular pActivity 7.34) -> DS29
CCNK (cellular pActivity 7.36); CDK12 (cellular pActivity 7.36) -> DS43
CCNK (cellular pActivity 7.39); CDK12 (cellular pActivity 7.39) -> DS64
CCNK (cellular pActivity 7.39); CDK12 (cellular pActivity 7.39); DDB1 (cellular pActivity 7.39) -> HQ005
CCNK (cellular pActivity 7.44); CDK12 (cellular pActivity 7.44) -> DS69
CCNK (cellular pActivity 7.46); CDK12 (cellular pActivity 7.46) -> DS30
CCNK (cellular pActivity 7.55); CDK12 (cellular pActivity 7.55) -> DS53
CCNK (cellular pActivity 7.68); CDK12 (cellular pActivity 7.68) -> DS65
CCNK (cellular pActivity 7.68); CDK12 (cellular pActivity 7.68) -> WX3
CCNK (cellular pActivity 7.75); CDK12 (cellular pActivity 7.75) -> DS66
CCNK (cellular pActivity 7.82); CDK12 (cellular pActivity 7.82) -> DS25
CCNK (cellular pActivity 8.05); CDK12 (cellular pActivity 8.05) -> DS18
CCNO (biochemical pActivity 5.22) -> PD005713
CCNT1 (biochemical pActivity 10.52) -> CDK9-IN-2
CCNT1 (biochemical pActivity 5.04); CDK9 (biochemical pActivity 5.04); CDK13 (covalent) -> PD170101
CCNT1 (biochemical pActivity 5.54); CDK9 (biochemical pActivity 5.54); CDK13 (covalent) -> PD170107
CCNT1 (biochemical pActivity 6.69); CDK9 (biochemical pActivity 6.69); FLT3 (biochemical pActivity 9.75) -> PD084710
CCNT1 (biochemical pActivity 8.3); CDK9 (biochemical pActivity 8.3) -> PD063130
CCNT1 (cellular pActivity 7.52); CDK9 (cellular pActivity 7.52) -> PD129756
CCNY (biochemical pActivity 6.01); CDK14 (biochemical pActivity 6.01) -> PD168037
CCNY (biochemical pActivity 6.13); CDK14 (biochemical pActivity 6.13) -> PD168124
CCNY (biochemical pActivity 6.25); CDK14 (biochemical pActivity 6.25) -> PD168029
CCNY (biochemical pActivity 6.31); CDK14 (biochemical pActivity 6.31) -> PD168130
CCNY (biochemical pActivity 6.32); CDK14 (biochemical pActivity 6.32) -> PD168035
CCNY (biochemical pActivity 6.35); CDK14 (biochemical pActivity 6.35) -> PD167805
CCNY (biochemical pActivity 6.48); CDK14 (biochemical pActivity 6.48) -> PD167852
CCNY (biochemical pActivity 6.55); CDK14 (biochemical pActivity 6.55) -> PD167813
CCNY (biochemical pActivity 6.57); CDK14 (biochemical pActivity 6.57) -> PD168122
CCNY (biochemical pActivity 6.59); CDK14 (biochemical pActivity 6.59) -> PD167810
CCNY (biochemical pActivity 6.66); CDK14 (biochemical pActivity 6.66) -> PD167850
CCNY (biochemical pActivity 6.66); CDK14 (biochemical pActivity 6.66) -> PD168120
CCNY (biochemical pActivity 6.77); CDK14 (biochemical pActivity 6.77) -> PD168092
CCNY (biochemical pActivity 6.83); CDK14 (biochemical pActivity 6.83) -> PD168032
CCNY (biochemical pActivity 6.9); CDK14 (biochemical pActivity 6.9) -> PD168053
CCNY (biochemical pActivity 6.97); CDK14 (biochemical pActivity 6.97) -> PD168049
CCNY (biochemical pActivity 7.08); CDK14 (biochemical pActivity 7.08) -> PD168055
CCNY (biochemical pActivity 7.09); CDK14 (biochemical pActivity 7.09) -> PD168041
